Organism: Homo sapiens
Source: miEAA, miRBase Seed family mature

microRNAs (1):
hsa-miR-542-3p

microRNA set: GUGACAG
